positive regulation of macroautophagy (GO:0016239)
Danio rerio, FishEnrichr library GO Biological Process GeneRIF Predicted zscore

Set type: genes predicted for the term from their co-expression with genes already linked to it

Genes (101):
- ahctf1 (AT-hook containing transcription factor 1)
- ajuba (ajuba LIM protein)
- anln (anillin, actin binding protein)
- aspm (assembly factor for spindle microtubules)
- asz1 (ankyrin repeat, SAM and basic leucine zipper domain containing 1)
- aurka (aurora kinase A)
- axin1 (axin 1)
- bmb (brambleberry)
- bmp15 (bone morphogenetic protein 15)
- brca2 (BRCA2 DNA repair associated)
- buc (bucky ball)
- ca15b (carbonic anhydrase 15b)
- cad (carbamoyl-phosphate synthetase 2, aspartate transcarbamylase, and dihydroorotase)
- caprin2 (caprin family member 2)
- ccnb1 (cyclin B1)
- ccnb2 (cyclin B2)
- ccne1 (cyclin E1)
- cdc14b (cell division cycle 14B)
- cdc25b (cell division cycle 25B)
- cdh1 (cadherin 1, type 1, E-cadherin (epithelial))
- cdt1 (chromatin licensing and DNA replication factor 1)
- chd7 (chromodomain helicase DNA binding protein 7)
- chd8 (chromodomain helicase DNA binding protein 8)
- cnot8 (CCR4-NOT transcription complex, subunit 8)
- cnp (2',3'-cyclic nucleotide 3' phosphodiesterase)
- ctnna1 (catenin alpha 1)
- ctnnb2 (catenin, beta 2)
- ctsba (cathepsin Ba)
- cyp11a1.1 (cytochrome P450 family 11 subfamily A member 1, tandem duplicate 1)
- dnmt1 (DNA methyltransferase 1)
- dtl (denticleless E3 ubiquitin protein ligase adapter)
- eomesa (eomesodermin homolog a)
- epb41l5 (erythrocyte membrane protein band 4.1 like 5)
- epcam (epithelial cell adhesion molecule)
- fgfr1a (fibroblast growth factor receptor 1a)
- gna13b (G protein subunit alpha 13b)
- hcfc1a (host cell factor C1a)
- hmmr (hyaluronan mediated motility receptor)
- ippk (inositol-pentakisphosphate 2-kinase)
- irag2 (inositol 1,4,5-triphosphate receptor associated 2)
- irf6 (interferon regulatory factor 6)
- itpr3 (inositol 1,4,5-trisphosphate receptor, type 3)
- jmjd6 (jumonji domain containing 6, arginine demethylase and lysine hydroxylase)
- kif11 (kinesin family member 11)
- kmt2a (lysine methyltransferase 2A)
- llgl1 (LLGL scribble cell polarity complex component 1)
- llgl2 (LLGL scribble cell polarity complex component 2)
- lmo7b (LIM domain 7b)
- lnx2b (ligand of numb-protein X 2b)
- mef2aa (myocyte enhancer factor 2aa)
- micall2a (mical-like 2a)
- micall2b (mical-like 2b)
- mid1ip1l (MID1 interacting protein 1, like)
- mkks (MKKS centrosomal shuttling protein)
- myh9a (myosin, heavy chain 9a, non-muscle)
- mylipa (myosin regulatory light chain interacting protein a)
- nanog (nanog homeobox)
- ncapd2 (non-SMC condensin I complex, subunit D2)
- ncaph (non-SMC condensin I complex, subunit H)
- ndel1b (nudE neurodevelopment protein 1-like 1b)
- ninl (ninein-like)
- nsmaf (neutral sphingomyelinase (N-SMase) activation associated factor)
- pak4 (p21 protein (Cdc42/Rac)-activated kinase 4)
- pard6gb (par-6 family cell polarity regulator gamma b)
- pdcd4b (programmed cell death 4b)
- pik3c2b (phosphatidylinositol-4-phosphate 3-kinase, catalytic subunit type 2 beta)
- plcg1 (phospholipase C, gamma 1)
- plk1 (polo-like kinase 1 (Drosophila))
- plxnb2a.1 (plexin b2a, tandem duplicate 1)
- prmt6 (protein arginine methyltransferase 6)
- prpf8 (pre-mRNA processing factor 8)
- rab8a (RAB8A, member RAS oncogene family)
- racgap1 (Rac GTPase activating protein 1)
- rarab (retinoic acid receptor, alpha b)
- rbpja (recombination signal binding protein for immunoglobulin kappa J region a)
- ror2 (receptor tyrosine kinase-like orphan receptor 2)
- sall4 (spalt-like transcription factor 4)
- sass6 (SAS-6 centriolar assembly protein)
- scrib (scribble planar cell polarity protein)
- slc16a3b (solute carrier family 16 member 3b)
- slc25a25a (solute carrier family 25 member 25a)
- smad2 (SMAD family member 2)
- smad5 (SMAD family member 5)
- sox19b (SRY-box transcription factor 19b)
- sppl3 (signal peptide peptidase 3)
- stk36 (serine/threonine kinase 36 (fused homolog, Drosophila))
- tbp (TATA box binding protein)
- thraa (thyroid hormone receptor alpha a)
- tjp3 (tight junction protein 3)
- tmprss4a (transmembrane serine protease 4a)
- tnpo2a (transportin 2a)
- top2a (DNA topoisomerase II alpha)
- tor1 (torsin family 1)
- uhrf1 (ubiquitin-like with PHD and ring finger domains 1)
- urb2 (URB2 ribosome biogenesis homolog)
- vangl2 (VANGL planar cell polarity protein 2)
- wdr18 (WD repeat domain 18)
- wnt8a (wingless-type MMTV integration site family, member 8a)
- zap70 (zeta chain of T cell receptor associated protein kinase 70)
- znf143b (zinc finger protein 143b)
- znf574 (zinc finger protein 574)
